# intrinsic apoptotic signaling pathway in response to hypoxia

Organism: Homo sapiens
Source: Harmonizome dataset GO Biological Process Annotations 2023
Set type: biological process
Association: gene-biological process associations from curated gene annotations
Measurement: association by literature curation

A series of molecular signals in which an intracellular signal is conveyed to trigger the apoptotic death of a cell. The pathway is induced in response to hypoxia (lowered oxygen tension). Hypoxia, defined as a decline in O2 levels below normoxic levels of 20.8 - 20.95%, results in metabolic adaptation at both the cellular and organismal level. The pathway ends when the execution phase of apoptosis is triggered. (Gene Ontology, GO_1990144)

Genes (1):
BNIP3

Link: http://amigo.geneontology.org/amigo/term/GO_1990144
